# cataract 41

Organism: Homo sapiens
Source: GenCC gene-disease validity submissions

Genes (1):
- WFS1 (wolframin ER transmembrane glycoprotein): strong (autosomal dominant, Labcorp Genetics (formerly Invitae)) PMID:23531866 PMID:31555371

Identifier: MONDO:0007287
